Organism: Homo sapiens
Source: Alliance of Genome Resources disease annotations
Evidence codes: IAGP association of genotype and phenotype

Associated genes (1):
- IMPDH1 (inosine monophosphate dehydrogenase 1): implicated, IAGP

Disease: Leber congenital amaurosis 11
A Leber congenital amaurosis that has material basis in mutation n the IMPDH1 gene on chromosome 7q31.3-q32.
Identifier: DOID:0110216
Synonyms: LCA11
Parent terms: is a autosomal dominant disease; is a Leber congenital amaurosis
